# r1 part of intermediate nucleus of the lateral lemniscus

Organism: Mus musculus (genes given as human orthologs)
Source: Harmonizome dataset Allen Brain Atlas Adult Mouse Brain Tissue Gene Expression Profiles
Set type: tissue
Association: gene-tissue associations by differential expression of gene across tissues
Measurement: gene expression by in situ hybridization

High expression (919):
GYPC LRIG3 CD84 GJD3 TRAM1 MED11 LYPD5 NOX4 CERS2 HDDC3 XAF1 SLC34A3 KIF16B SLC46A3 SYDE1 TTC21B C6orf118 DSE MFNG UGT1A4 FITM1 EGFL8 FERMT2 IHH ANKK1
MYF6 OR5J2 ITIH4 SERPINE1 AAMDC TRAPPC6A MYH3 RRH OR13D1 TSPO2 PCDHGA6 TRMT44 TSLIG2 RTBDN SOCS4 ZFP36 PLAT ZBTB12 WASHC3 NUP42 MEGF6 LDLRAD3 PARP12 NECAP2 ICAM2
PIGN C2CD3 VTN RALGAPA2 UTP4 GBP4 ANPEP FANCC CD177 STX19 SLC38A11 STYK1 SP110 YOD1 OSR1 TMEM267 OLFML3 PARP14 MOCOS FRRS1 METTL4 BMPR1A SHARPIN NSUN3 DDX21
RSBN1 PHPT1 KMT2C CDC25A SPIDR CHCHD1 TRPC7 ADORA3 TESPA1 CFB RASIP1 SLC35D3 ICOS ANXA1 USP18 SUPT5H SDHA GRK6 DRAXIN MGAT3 ITM2A TMEM82 SEH1L COLEC12 TAF3
NEK4 SLC6A20 MCOLN2 SRGAP1 UPK1A UFM1 B3GNT7 FDX1 TSPAN8 CSAD AEBP1 ARL9 AIFM1 CRYBB1 JHY KLF15 RSPO4 MRC2 RBM48 FHIP2A MRGPRE CHGB GATA4 APOH GOLPH3L
CTSE ZDHHC16 SBK3 BMP5 DCAF17 KIF4A SERTAD3 ZNF354C PEX2 MYLIP ANTXR2 VPREB3 NID1 SP6 UPP1 RNASE6 MYO1C SH3BP2 HSF5 PSMB8 ARHGEF39 CCDC198 IL33R LPO CCN5
GLMN TCAF2 CBLC SLC67A2 NCAPH MASP2 SCN3A KMT2B NOL6 MMP28 NR6A1 ZFYVE26 TRAM1L1 MANSC4 ATP1B3 HORMAD1 LPIN3 NFE2L3 ANKH LYZL1 RNF4 KCNQ4 ECM1 PCID2 TAS1R3
PTHLH FLI1 VEGFA RNF216 ATP1A2 PLEK2 AOAH BGN AHNAK CD14 SLC44A1 LRTM1 POLR3G FAM167B MARCHF3 SPATA46 MTA3 PFDN4 INVS C16orf90 EFEMP1 MYDGF TSEN2 ADAD1 CNKSR1
KCNK5 CDK1 UTP11 TMEM234 KLRG2 IGFBP3 LY6G5C CST6 ITFG1 EVA1C MRNIP TMA16 C15orf40 P3H2 LSM2 IL1R2 COL13A1 MAGEA10 SLC43A1 ZNF48 ALDH7A1 SEPTIN14 ATP1A4 PFN4 CWF19L2
INKA1 RHOBTB1 ADA CHST9 UBXN2A SUGT1 SLC22A6 KIAA0825 FBLN5 SYCP1 UBAP1 RPP25L KRT79 ACBD6 REEP3 UBD BCL2L15 DCTPP1 KRT7 DUS2 P2RX3 BTBD16 HACL2 DECR1 PGK2
RAD54B PIGV EMILIN1 TXK EFEMP2 MYO5C SCLY COL1A2 INO80C NIM1K ASGR2 JMY CCR1 SBF1 MBD3L1 VWDE CCDC166 UBE2C UBL4B CNTD1 PHLDB1 TMEM242 ZNF454 EIF3L BPIFC
CRISPLD1 HOXC9 GCM1 STX18 CCN1 GSN MECP2 C11orf86 SDR16C5 ITIH2 MYO1F NOTCH2 XCR1 PDCD2L CTR9 NFASC ANGPTL2 HSPB8 PKMYT1 LBH APOA2 RALGDS ZNF35 AWAT2 NAE1
GLP2R B4GALT2 NUDT2 PROS1 TPRG1L ANKRD16 KRTAP13-2 SASH3 TTPA NDUFAF4 ZMIZ1 SAMD4A AHRR C9orf152 GIGYF2 JMJD6 COL6A2 S100A3 CFAP119 TRABD LRRC19 PYCR3 SLC16A12 TMT1B SLC71A2
CES4A POM121L2 CSRP3 CNBD2 SNRNP25 TEX13A HAUS3 MMP12 TERF2IP SCN5A BEGAIN TEP1 ERICH6B DEPDC1 COL4A6 DSCC1 COL1A1 EFCAB9 ENPEP OR1B1 GLI2 ANGPT2 RPL24 GRXCR1 DDR2
HEPH FKBP10 DNASE2 TPST1 CCDC120 MYOC ARK2N PLEKHH2 CHRNA9 LRRC69 MGP CYP1A2 CSHL1 POF1B CP AK1 IBTK POLR2J GJB6 H2BC18 E2F1 PLAG1 HOXD8 PLA2R1 OR1M1
RPE65 FGFBP3 DTNB GALK1 RBM8A CENPU NKAIN4 TOR1B IGSF3 IL18R1 TMEM101 MRM2 SMIM24 SLC39A4 PHF10 STOML2 LEMD2 SGK2 PTGDS LYG1 C2 CLEC4M TMEM174 RBM46 PROX2
UNKL RGMB PLPP7 TMEM150A ZMAT1 ARAF CHRNA7 NOP53 MYL9 ATP1B2 GFI1 UBE4A TINAGL1 FFAR4 TEAD2 RPP25 POP1 ASPRV1 FTSJ1 SAR1A GPR119 RAB10 BARX1 PRDX4 DMAP1
ARL14 TIMP3 TNNI2 AREL1 LZTS2 IMPA2 MPPED2 MUSTN1 SERPINB12 CIMIP4 LZIC ANXA2 MYNN CDC42EP5 CYP2E1 P4HB CCSER2 NAT8 UQCC6 LRCOL1 NR2E3 FAP HMGCS2 MRC1 RAD1
FAM120A SMARCAD1 XRCC4 CAPN9 APOOL GPR68 FOXP3 MMP19 RAB3IL1 MMP10 INTS4 FDXACB1 TMLHE SERPINB13 RASSF7 SOX18 RARG CSTF3 TMEM97 C1QTNF2 KIF27 GJA5 HYAL3 SLC44A4 CYP20A1
PROC PPP1R14A CATSPERD ROM1 WDR11 SLC26A9 C19orf25 TSC1 MMP20 PHGDH RLBP1 SAT1 NAGPA CYTH4 LIMA1 ETAA1 SLC47A1 COPS7B SLC16A11 PRF1 LXN ACTL9 RNF24 IPO11 MUC6
PCDHGB5 TIPRL VCAM1 SLAMF6 ELK4 KIAA1614 ADAMTSL5 ANKRD23 CCL20 MEIS3 CDCP1 FGR PODN PRR5L GSTM5 EIF4A1 OR2T1 KEL TNFRSF1A GNG5 RMI1 DNAH7 GCGR PLCXD3 LRIF1
NUFIP2 CAVIN1 KLHDC7A FLVCR2 MNAT1 TPRA1 HUS1 ALOX5AP RETSAT GSTCD RGR ANGPT1 NOL12 FAAP24 CXCR5 MUM1 H2AJ SMC4 SLC26A11 NDE1 P2RY12 EXOC2 SLFN5 SLC15A3 SLC13A3
SLC12A2 ZFP41 SLC3A1 VSIG8 ZNF496 BTBD6 MTUS2 PUF60 NDUFS6 CD300E ZNF595 CD37 PLEKHF1 SPARC ZIC5 RILP GCH1 METTL16 FGFR2 TOP1MT FGL2 CDK19 GINS3 CD200R1 ITPK1
SLC5A11 ITIH5 CUL2 GXYLT1 SERF2 IREB2 MOBP KCNK15 DPY19L4 MAB21L2 CYSRT1 ELOA CHAC2 FLYWCH2 VCL TRNAU1AP DUOXA2 ANKRD28 LRP2BP TFAP2C TEX36 EDNRA CRISPLD2 AMOTL2 CAPS2
SOX14 SCX DES CD53 TADA1 CRYBG3 PTGER2 SLC25A10 MBD5 C6orf120 IFI16 OR2AG1 GAS2 UHRF1 SAMHD1 RBM18 THBS2 USH2A EFNA2 MAJIN STK40 SEPTIN6 SARNP GIN1 PTH2R
PYGB ALS2CL CERS4 CTNNAL1 SLC30A1 PDE6D FBN1 GASK1B TMEM116 LRRC20 C19orf38 KLF8 CENATAC GUCA2A RAB21 SEC11C RNASE4 GPR87 SLAIN2 MRI1 NTAN1 CLIC4 MRGPRX1 GPAT4 SLC25A53
TKT PHF14 CD55 IRAG2 NUDT9 PICALM SPDEF TAF6L GJC3 VEZF1 LCK C1orf162 DRC5 FBP2 RNF40 KMO FBXW5 PARP10 RPS19 MVP SLC9A1 GARS1 ARPC5L STX17 SLC41A3
AZI2 SLC38A10 ACOXL IQUB GDF9 VWF MYO1D HPDL ACTA2 MSRB1 PABPC4L CD300A SCAF11 BTG4 C5orf46 SELENOP CAVIN3 IRX3 ENG ANGPTL3 ENAM MXRA8 SERPIND1 TOGARAM1 F2RL1
KIF1C OARD1 SERPINB1 BAX TMEM202 LMAN2 PLCZ1 UNC45B CHCHD6 SPO11 NSUN2 HAL SPEM1 POP7 FOXD1 ANAPC11 GATAD2A C1orf56 ARHGEF19 SLC12A7 LONP2 PARD3 ACSM5 ITGB7 ISYNA1
MIDEAS DUSP26 DNAJC18 KCNMB2 AIRIM SLC16A1 NMI DESI1 PIK3R6 COMMD5 CHD4 CIMIP5 ITGB4 EDNRB LAMA5 ATF7IP2 TNMD SLC6A14 PRKX FRMD5 UBE4B SYTL3 MS4A3 GNPAT CMTM7
SERPING1 TMED10 TRIB3 NUP214 RAP1B GPAA1 ABRAXAS1 ATP7B FER1L5 WDR27 FERMT1 GNGT2 PP2D1 SYTL1 PLIN5 CD163 ABHD16B KRT27 SCAMP4 PRDX1 CARNS1 SET TAAR2 MISP LYRM1
RNF183 POLR3GL AXDND1 FCMR CEMIP ADPGK BTC GGACT EEF1D NDRG1 SNAPC4 OR4K2 GP6 ACADVL HEY2 TDRD9 PARP3 SSTR3 SNED1 AKR1C4 COXFA4L2 ADRB2 FOXH1 KCNN4 CNFN
SSC4D PGF SLC2A1 OR51I1 FOXR2 NUP35 S100A1 IGFBP2 MNS1 TMEM151B UGT1A1 THOC1 GPC6 NARF PREB NIBAN2 RAB2B KLF3 ZSWIM1 IER5L INTS9 F2 MAP7D3 TRIM6-TRIM34 ZCCHC8
ZNF397 SH2D1A AP5B1 ARSA PLIN3 SPINT4 SRPRA EIF2B1 PEX5L NCBP3 TNFRSF13B USP36 SNX4 PSAT1 MYLK TCL1A SERPINH1 ANKRD40 GPR39 PRDM6 CD320 LCAT SPATA20 BAZ1B BET1
ATXN7 TROAP DHTKD1 ISL2 RCBTB1 ABCA9 F13B APOF RRP9 FADD UQCC2 AGXT CCN2 OR2V2 THNSL1 SLC41A1 ACTN2 CKMT2 TGFBRAP1 CLIC6 ZSWIM3 SF3B4 MAD2L1BP FSAF1 ZMYM1
IL1RN LOXL4 MMP2 MARVELD1 CNGA2 NINJ2 SPARCL1 FTCD DYRK1A NPHS2 PSMB5 CETN2 C16orf96 WFDC2 RANBP10 LRRC39 NME7 SLC38A9 AOC2 SLC24A1 ACHE PTPRE SELENBP1 PDE6A CD247
VIPAS39 FAM90A1 FAM234A ZNF12 RAB38 TAF1C BCL9L TRAF2 IGFBP7 FABP4 COMMD7 MAGI3 SRPX EDARADD EIF1AY TSFM ZFP28 MMP14 RGS7

Low expression (667):
MAP9, PIK3CG, IFT22, PTBP2, CD300LG, INHBA, GABPA, DRC2, PTPRG, PM20D2, ADAMTS15, IL2RA, DEFB116, GUCY1B1, SLC22A23, CCL13, SIPA1L3, FOXJ3, RPL30, COL6A6, FABP1, ANKRD39, ZNF503, REST, GLT6D1,
NDUFB10, ZNF579, ZW10, SLC24A4, MOB3A, PTPRH, GPR33, HES1, RAB20, ZC2HC1B, LYPD4, BPIFB1, PYCR2, TBX6, MORN1, KDM4D, ASPM, SAMD12, CXCL2, FRMPD4, POLQ, MARCO, VRTN, HOXC13, SHPK,
PAK5, BIRC3, PLXNA2, WNT3, MLANA, TMEM40, NPC1L1, MSH6, TUBGCP6, OS9, ATOH8, PCDHB5, EOMES, TSSK4, LPCAT1, ABCC8, ETFDH, NRG3, TMEM54, TLE2, HAND1, PIK3C2A, PIGB, CCER1, RXFP1,
TMPRSS7, PAK1IP1, NIN, TBC1D32, TWIST2, SREBF2, TECPR2, ADAMTS17, EPS8L1, BICC1, KIF18A, MED10, ZNF354B, GALR2, AVP, SLC31A1, AICDA, ZNF513, HNF1A, TMEM266, CFAP251, SPRY4, SLC23A3, CYB561D1, RFX3,
QRFP, TADA2B, CPSF4, RFC1, CCDC97, S100A13, CPSF6, ARK2C, PEAK1, ABHD12B, RIN3, TOX4, C22orf23, GPR19, VIPR1, GPKOW, UXT, RRM2, DUSP14, LEFTY2, SLC35F4, CRMP1, IBA57, LIG4, NDUFA7,
HMCN1, KIF11, MACROD2, SPATA31G1, HMGXB3, P2RY6, PDE8A, LRRC34, SEBOX, AR, BPNT1, GALNT7, RRAS, LHFPL1, UPF3B, PRSS27, MNX1, CRHR2, GPR62, HEBP2, AQP1, RHOF, PIERCE1, PRRX1, GALNT16,
STX12, CFAP65, CCNL1, LIN28B, SPATA13, KRT40, PPP1R2, TRIP13, ADGRF5, ADGRG4, F13A1, SLC15A4, TRUB1, XPR1, PRP4K, C20orf96, SNX6, TTLL9, PER1, STX11, PRKCE, MAP3K12, SLCO1B3, CD46, DNTTIP2,
ARHGAP39, PREX1, PPIP5K2, OIT3, RAB39B, VHL, SARAF, BLTP3A, NAGK, BLOC1S1, E2F5, LRRC8D, GGA3, SYNPO, DYNLT4, COQ8B, ZBTB2, TMEM44, HDAC10, ZNF341, TTC36, LGALS12, PSMA1, FAM170A, NR5A1,
SRD5A2, MIER3, ALG6, TBC1D19, SNAPC2, GADD45B, RBFOX2, CDKL1, TEX28, BRD10, NDUFAF2, SMCO1, SAMD3, FOXN4, CYP2U1, ANKRD61, GPHA2, TMC4, SYDE2, PRPF18, DCAF15, TRPM5, ONECUT2, TBX2, UHRF2,
ATR, MFSD12, ZNF560, DLGAP5, LYPD3, HOXB13, GFRA3, EXOSC1, SNX25, VPS29, DUSP9, BRIP1, PITPNM3, ZNF512B, PLAUR, TOR2A, CETN3, ADGRF1, PIGK, RNF186, ENDOU, XRN1, R3HDM1, ZNF175, NEU1,
ADAMTS6, CCL4, CISH, CEBPA, ZBTB7A, CCDC122, SPOCK3, TFR2, FOXL1, GDF5, HEMGN, KDM5D, MACO1, FLRT1, IFT81, PLAAT5, IL18BP, EEF1AKMT2, GNAI3, PRSS50, MIER2, ZFP36L2, ATRIP, STRN3, VCPKMT,
FAM117A, GLRA2, MOSPD2, GSPT2, SAMD7, TTC29, BYSL, SEMA4D, TTC9C, ACTR1B, ATG16L1, ASTE1, REV3L, ZNF260, SDHB, PRAP1, PLEKHM3, GRIP1, KANK1, GPR142, SLC28A1, OXTR, MAP3K2, WNT10A, CCDC180,
LRRTM4, ANKRD1, PAX4, TAB3, APH1A, TBXT, TYSND1, PCSK4, PSORS1C2, ATF4, MGAM, HNRNPC, CIB4, PHRF1, ZNF428, CPNE8, FMNL3, SPNS2, SNX29, PLEKHN1, GATAD2B, CHRNB3, TRAF4, SELP, EIF2S1,
GPRIN3, IRX6, RNF170, WDR4, PHYKPL, NFE2L2, TRPV6, ZNF787, THOC5, ATP2B1, PEMT, ZNF3, TTC27, DNAJB9, SCAI, LDLRAD4, ROS1, UTP14C, BCL3, PCNP, SNX10, ZFR2, SLC10A1, SCAP, PROK2,
COG5, CCND1, VPS4B, ADRA2B, LMOD3, ZNF146, PLEKHM1, KLHL29, KIAA0232, PHLPP2, CHRNA1, CLEC10A, LIN7C, GRB2, CADM2, SLC46A2, DOCK7, CSTA, TYW3, PTPN5, JPT1, GAS2L3, DNAH8, ABHD14A, SEZ6L,
BDP1, MRTFA, MSL3, ACAP2, ZNF729, TYRP1, RPL35, EME1, LIN52, MRPL9, GPR6, MYO9B, IGLON5, HACE1, RXYLT1, RTL3, WDR74, RASA2, CDK10, GPA33, FAM216A, SENP5, GPR171, EIF4E3, DYM,
SYN2, SLC35C1, PRPF4, LRRC73, DGUOK, LENG1, LINGO2, SLC25A43, HOXC6, CFAP299, SEMA6C, LRP2, SLFNL1, PLA2G2F, DPY19L1, MAGEB16, CIMAP1D, METTL23, OPN4, ZMYM2, EXOC3, USP22, PAK6, TIGD4, TAF11,
TMEM220, RPS6KA2, ART5, VN1R4, NECTIN3, CD300LD, MLIP, RAB12, FAM229B, PSIP1, RHBDF1, F7, CDR2L, SLITRK4, FNIP2, PHF6, DNAJB7, RFX6, TMEM121, SPG11, ROCK1, EXOC7, DCTN4, CXorf65, S1PR3,
SNX13, XIRP2, AMT, PLAC8, GPRIN2, FBXO41, GADL1, C1QL4, PLXNA3, ARPC3, MED12, BATF2, NOP58, RIC1, AGR2, SEMA3C, LRCH2, IL36A, ZNF667, NPHS1, SPRY2, PJA2, PPFIA1, CXorf66, TSPAN32,
DPP8, MCM4, KPNB1, SAPCD2, IMMP2L, CLRN3, RECQL4, METTL9, HAUS6, CORT, ZNF142, TCF20, ZIC3, PTRH2, MTDH, MSL2, PRRC2B, COPZ1, FCF1, TMEM68, BCKDK, WLS, HCRT, TTPAL, MGAT4A,
MORC3, WDR20, PIGF, C14orf180, CLINT1, IDH3A, PPIL1, RPRD1A, CLN8, TTF2, ZNF628, AHCTF1, PIKFYVE, EFHC2, CCSER1, XKR5, JAG2, POU5F2, AJAP1, DTX2, ACTL6A, CEND1, MS4A13, MRPL50, HMBS,
RTL5, AP4M1, POU5F1, CASP6, USP50, FOSB, MMP7, RNF214, FOXG1, CERS1, LFNG, DPY30, CLPX, RAB11FIP4, SMAD4, UBA1, HERC6, ESF1, E4F1, APOBR, AP1G1, SH3PXD2A, OTOF, SLC10A6, WDR38,
WDR64, LSM10, COL23A1, CDC5L, P2RY14, HS2ST1, MAGEA11, SHPRH, MRPL38, FAM76A, MSH2, IL6R, DAO, LOC728763, ZPBP, CATSPER3, LDHA, GNG12, MRPL41, GRM2, PODNL1, CRX, WSB2, SRP14, MEF2A,
ITFG2, CBLL1, NALCN, OR6N1, GAS2L1, TRARG1, PCDH8, CACTIN, CHST10, VAPA, KPNA2, ZP3, MTCH1, NDUFAF7, GATAD1, CCDC178, KISS1R, BACE2, CEP70, ZNF689, TPX2, TAF1, SOCS5, PCSK5, GIMAP4,
DNAJC10, ZSWIM5, PCLAF, SMIM23, PURG, CSPP1, SYCE2, ACRBP, AGTRAP, SLC30A7, PITX2, CTDP1, TMT1A, SP2, NME2, RAI1, MYL1, DACH2, NGRN, TNRC6C, QTRT1, SRSF2, AFM, IFT140, OR4K5,
ANKS3, WFDC5, CFAP77, DDX54, RIOX2, CRY2, POPDC3, KIAA0753, LMAN2L, PAICS, CD80, RAMP1, HSD17B14, UNC93A, FAM110B, SENP8, SERPINA11, GTSE1, MPV17L, HSPA12B, AKNAD1, AK9, CCDC57, CCDC134, CREB3,
RBBP9, HTT, DNAH9, TYW2, STPG3, SMARCA5, TRAF7, FZD7, ALG10, C10orf90, ALG14, BCL10, PLIN1, CYTIP, SPRED3, TRPM1, CAMK1
